Organism: Caenorhabditis elegans
Source: Gene Ontology annotations
Aspect: biological process
Evidence codes: IGI genetic interaction; IMP mutant phenotype

Genes annotated directly (2):
- smo-1 (Small ubiquitin-related modifier): involved in, IGI with bet-1 PMID:24285704; IMP PMID:24285704
- bet-1 (Bromodomain-containing protein bet-1): involved in, IGI with smo-1 PMID:24285704; IMP PMID:24285704

GO term: multicellular organismal locomotion
Locomotion in a multicellular organism, i.e. self-propelled movement of a multicellular organism from one location to another.
Identifier: GO:0071965
Parent terms: is a locomotion; is a multicellular organismal movement
